Organism: Xenopus tropicalis
Source: Alliance of Genome Resources disease annotations
Evidence codes: IEA electronic annotation

Associated genes (1):
- capn3 (calpain 3): implicated via orthology, IEA based on CAPN3 (Hsa), Capn3 (Mmu)

Disease: autosomal recessive limb-girdle muscular dystrophy type 2A
An autosomal recessive limb-girdle muscular dystrophy that has material basis in homozygous or compound heterozygous mutation in the gene encoding the proteolytic enzyme calpain-3 (CAPN3) on chromosome 15q15.
Identifier: DOID:0110275
Synonyms: autosomal recessive limb-girdle muscular dystrophy, 1; calpainopathy; Leyden-Moebius muscular dystrophy; LGMD2; LGMD2A; LGMDR1
Parent terms: is a autosomal recessive limb-girdle muscular dystrophy
